very long-chain fatty acid biosynthetic process
Rattus norvegicus, Gene Ontology annotations

The chemical reactions and pathways resulting in the formation of a very long-chain fatty acid. A very long-chain fatty acid has an aliphatic tail containing more than 22 carbons.

Identifier: GO:0042761
Synonyms: very-long-chain fatty acid anabolism; very-long-chain fatty acid biosynthesis; very-long-chain fatty acid biosynthetic process; very-long-chain fatty acid formation; very-long-chain fatty acid synthesis
Parent terms: is a very long-chain fatty acid metabolic process; is a fatty acid biosynthetic process
Aspect: biological process
Evidence codes: IBA biological aspect of ancestor; IDA direct assay; IEA electronic annotation; ISO sequence orthology; ISS sequence or structural similarity; TAS traceable author statement

Genes annotated directly (9):
- Elovl5 (ELOVL fatty acid elongase 5): involved in, IDA PMID:12005057; IEA; IBA; ISO
- Elovl6 (ELOVL fatty acid elongase 6): involved in, IEA; IBA
- Fads2 (fatty acid desaturase 2): involved in, TAS PMID:11988075
- Hacd1 (3-hydroxyacyl-CoA dehydratase 1): involved in, ISO
- Hacd2 (3-hydroxyacyl-CoA dehydratase 2): involved in, ISO
- Hacd3 (3-hydroxyacyl-CoA dehydratase 3): involved in, IBA; IEA; ISO
- Hacd4 (3-hydroxyacyl-CoA dehydratase 4): involved in, ISO
- Tecr (trans-2,3-enoyl-CoA reductase): involved in, ISS; IBA; IEA; ISO
- Tecrl (trans-2,3-enoyl-CoA reductase-like): involved in, IBA

Genes annotated directly: involved in, IEA; IBA; ISO (5):
- Elovl1 (ELOVL fatty acid elongase 1)
- Elovl2 (ELOVL fatty acid elongase 2)
- Elovl3 (ELOVL fatty acid elongase 3)
- Elovl4 (ELOVL fatty acid elongase 4)
- Elovl7 (ELOVL fatty acid elongase 7)
